Organism: Mus musculus (genes given as human orthologs)
Source: ChEA3, ENCODE ChIP-seq library
Content: genes bound by the factor in one ENCODE ChIP-seq experiment

Putative targets (820):
EIF4G1, NRAP, ZC3H4, ITGB2, STOM, SHQ1, CSF2RB, GPX1, MYBL2, GPR146, IRAK2, SMIM8, AQP8, GALK1, MPP2, DEDD2, CPSF7, ING5, SPTA1, MVB12B, SNORD69, NEDD4, RAB35, TRAPPC10, GALC,
IL9R, KAT2B, CEP57, GRTP1, TOM1, SEPTIN1, SGCG, PFKFB4, TRMT1L, STX11, SIPA1, HIGD1A, H4C14, GID8, MROH1, KLHL24, RGS10, S1PR4, BSDC1, NFXL1, DONSON, DEPDC1B, ARIH1, SNX22, MRPL52,
ASIC4, TMOD1, DENND2C, APEH, PMF1, NEURL1B, KLF1, NXPE2, TFRC, ADAM21, GYPC, MST1, SCARB1, HSP90AA1, CIAO1, VPS37B, MKLN1, PDGFRL, MS4A2, R3HDM4, CANX, ABCB6, TBL3, CHP1, GYPA,
PRDX3, PML, EMC10, ARF5, ITGA2B, PTPRVP, HECTD3, FAM227B, DNAJC19, AP2A1, SLC30A10, TEAD3, PPM1L, SPATA32, CS, ZFYVE27, PGLS, TCP11L2, TNFRSF14, PSME3, RPS6KL1, PTMA, PPOX, ANKFY1, ABCG4,
ARHGEF12, ABCC5, CEACAM3, ELF5, SNORA44, PNO1, GGA1, EAF1, LCT, SMIM13, ANKRD61, ATG4B, RIPPLY3, RNF128, UNC13D, ACTL9, CDT1, SNTB2, DDX28, TESPA1, UQCRQ, UBA7, MYCBP2, TBC1D15, MT1A,
IER3, RABGAP1L, TAB1, RBM43, WBP2, TMEM223, GATC, UTRN, SMIM3, VPREB1, SREK1, GRK6, MEF2D, SLC7A5, PTPA, TXNDC11, WDSUB1, RAB5C, BOLA3, SYNE3, FURIN, RNF186, EGFL8, PLEKHA4, FADS3,
AMPH, ABCC6, ORAI3, TTC39A, HAUS8, YLPM1, PPP2R1B, METTL6, SOWAHA, RNF139, DCK, ATMIN, GSE1, GOLT1B, SHMT2, RINT1, MTHFR, AGFG2, NOMO1, FECH, PPY, LYRM1, MIR106B, GDF9, RNASE6,
CLCN6, DYNC2I2, TEC, MCPH1, GARIN5A, B9D2, PTPN7, MGST2, JADE1, DDIT3, DAGLB, TMEM179B, WRN, AFF1, STAT5B, EHBP1L1, HSPB9, SNORA16A, VAMP8, TBXAS1, B4GALT3, TSPAN32, RAD51B, PITPNC1, FAM76A,
CREG1, PPM1G, BLVRB, TIPIN, RECQL, USP4, CCDC24, BLM, CPA3, NCOA4, TNFAIP2, TNNC1, TUT4, GFI1B, F2, VAT1, RPS26, GRK5, SNRPD3, SLC9A1, SLC46A3, BRD2, HIBADH, CDAN1, MRPL15,
CRYBA4, SNX21, BRD7, METTL3, ID1, GAA, ZBTB39, METAP2, MYC, TMOD3, PPP1R13B, ALDH18A1, RMDN3, SPTB, RGS18, TMEM14C, NXPE4, PKD1L2, KCNN4, UBXN2B, NXF1, MAP3K14, DCAF11, MARCHF6, EVI5,
LYL1, NSMAF, FAM53A, FGF2, HYAL2, CLCA1, WNK4, TCEANC, CUEDC1, CYB5R3, CERS2, ZFP1, PITHD1, HERC1, CMAS, GCLM, GRSF1, C3AR1, GTF2B, RAB30, LONRF1, MPHOSPH6, ERO1A, PIK3CB, CDC6,
SLC26A11, UROS, PI16, SLC35E2A, SLC22A23, PRDX1, MIR25, KAT2A, FAM76B, ROM1, MYO1A, THAP4, B4GALNT1, CDK19, NIPSNAP2, NINL, TREML2, LAPTM4A, ADGRE5, SCRT1, SFT2D2, NR1I3, MC1R, GSK3A, CCDC107,
FEN1, HECTD1, RBCK1, SEC14L1, TFG, NLRP6, PELO, LRRC39, ZFPM1, TAF1C, SIN3A, RNF167, PKHD1L1, SLC39A8, TEF, POFUT1, CMTR1, SLC6A9, SDE2, DDX56, S1PR1, CCT3, RNF123, MPDU1, BLOC1S5,
TSPYL3, PARP16, NCLN, ARL6IP1, BSG, TTLL12, AIRN, MAP2K2, COG1, CLEC4E, MAT2B, SCYL2, TBC1D24, H3C6, SORD, HAVCR2, NOB1, ADGRG5, RGS20, RABGEF1, TMEM234, CBFA2T3, TMEM127, TRAPPC9, ABCA3,
SNHG10, MED17, RAB14, GTPBP2, USP15, RAC2, MFSD2B, S100Z, AMFR, SNORD99, DHDH, EIF5B, ERV3-1, PLAGL2, SGF29, SAMD14, TFR2, COMT, CTSE, PNPO, MDC1, ATG4D, RABGGTB, RPAIN, MZT1,
GPAM, WDR55, PHETA2, TIFA, SWT1, PIGV, RIPPLY1, ACP5, NUP107, FCF1, DNM2, INF2, GPD1, ATP2B4, RFC2, SFXN3, PTGER4, SLC34A3, TMEM258, BID, SRSF5, SNHG12, NUDT19, NDST2, BRD9,
DGCR2, OTUD5, KDM6A, RCN1, IER5, NOC3L, CSF2RBP1, GPS2, SNUPN, HMGB2, GGCT, SMAP1, MOV10, DNAJC8, AHCTF1, HCFC2, SLC48A1, YBX3, IFNGR2, DNAJA3, COX7A1, MED13L, BCL2L13, NDUFS5, UTP6,
RHD, IFRD2, POLA2, PTDSS2, SPINK4, KLF10, SGSH, USP18, ARHGAP4, CDC42EP2, ITGB3, UBE2R2, PRDM11, SNORD45C, PDZD7, NINJ1, DUS2, JAK2, UBE2L6, PNKP, NRGN, VARS1, SLC25A51, PRDX6, PAK6,
PGS1, SAMSN1, NPRL3, UPK3B, SPON2, NAALADL1, AQP3, ARAP3, ZRSR2P1, ALG9, CHD8, EIF2AK1, RASAL1, IFI30, TOP3B, RBKS, ASB6, EDA2R, ABHD5, MTFR1, NISCH, BAG2, MED6, FOXH1, SLC22A4,
GLO1, SLC30A2, SHKBP1, STAR, CCDC102A, SLC25A38, GABARAP, DIDO1, LTB4R, ALDH8A1, TATDN2, DOHH, E2F1, SLC16A13, CCDC112, RMRP, CCDC39, RCSD1, SPTBN1, ARHGEF40, TTC29, TMX1, ORMDL3, ANKRD13A, SMYD1,
CEP70, PAQR7, TSPO2, HHEX, SELENOI, DTYMK, FBXW4, GATA1, MIR93, REEP6, PKD2L2, MBNL1, CLINT1, GADD45G, LPIN1, STK11, NIN, PEF1, BORA, SPHK1, A3GALT2, SPEF1, AK8, SLC25A21, CCDC117,
ARHGAP25, EXD1, FYB1, PDK1, IBA57, FYN, THAP11, DENND1A, CLCN3, TLCD5, NEK9, RNASEL, PKD1L3, SMCR8, CDC42EP4, SLC16A10, ALPK3, UROD, AGPAT5, BTAF1, RHAG, RBP2, NTN3, CALHM2, ISCA1,
DARS1, ARHGEF25, E4F1, NANP, GLRX5, WDR93, RABEP2, GP9, KRCC1, P2RX7, UBLCP1, SSX2IP, REXO2, PEX11A, SDHAF2, HNRNPH1, TRAF5, GNAS-AS1, NUTF2, SMIM5, MIMS2, ROGDI, GMNN, BTBD19, CCRL2,
UBA52, TRIM56, KIF23, ARHGDIB, KGD4, RNF181, SENP8, XRN2, TANGO2, ALOX5, LYPD8, LBR, SPTY2D1, MLEC, ARTN, CSK, GTF2IRD2, FAM117B, TLNRD1, EHF, ISG20, REC8, PPM1A, ERLN, CRAT,
NEAT1, GUCD1, PHF13, HAUS4, SLC25A1, CENPH, TACO1, ELF1, GADD45A, UBE2F, PFN3, MTF1, CPOX, TRIP13, PLRG1, TXN2, ITGB7, U2AF1, CLEC4D, TICAM1, SAP25, KAZALD1, RIPOR1, STAU1, TXNRD2,
SCYL3, SLC43A3, PDCD4, HMBS, TRIM8, OAF, NUP88, LAPTM5, PRDX2, ZRANB2, CLCA2, DCUN1D3, CHD9, IRF2, LEPROT, TLK1, EMC9, COMMD7, TGFB1, OPTC, ZBTB5, UGCG, CREBBP, UAP1, PROKR1,
NPL, DNAAF10, MGAT1, PGM2L1, APPL2, ZFYVE26, PANK4, DNAJC16, RPL14, RPP25, RYBP, DYNLT4, SENP7, RCHY1, SNCA, DUS3L, CDR2, USP33, NHLRC4, AP1M2, BCCIP, BAZ1A, CRLF3, HADH, RGS13,
LMO2, DNAJB2, TRIM15, DAO, ST3GAL2, GAS2L1, RND2, MYLK3, PIGQ, CALR, ACHE, CITED4, RPN2, WWP2, PGA5, SLC4A1, DDX23, COMTD1, LGMN, GALNT1, FRRS1, PARL, EIF3I, ATP6V0A1, PKLR,
BCAT2, APLP2, KNL1, SNORA61, CEP97, MRPS23, SH3BP1, ALG6, PTPN6, SNORD19, LMBR1, GP5, WHAMM, NMNAT2, INTS6L, POGZ, SIK3, HEMGN, MAP1LC3B, FLOT1, BABAM2, TMEM150A, PRKAB1, CCR1, CALML4,
PITRM1, SLC25A11, MICALL2, SLC22A8, CD274, EIF4EBP1, ERMAP, CDK5RAP3, INAFM1, SEPTIN8, SMG5, PARP1, TNKS, WBP4, CAPN1, DAAM1, CLRN3, OSBPL7, RNASEH2A, SUSD1, SMAP2, ZBTB12, PAPSS1, EML3, TRIAP1,
PPP1R15A, HEY1, TOP3A, PLSCR2, EXOC7, SEC24A, EPOR, MAP2K4, MGAT4B, DCAF5, MYO9B, FYTTD1, RNPC3, IL1B, SMIM1, GP1BA, TLCD4, ACYP1, ADGRG1, C12orf57, ANKRD36, NEURL3, ATP6V0E1, IL4, PRKAG1,
CHRM1, GFAP, PODXL, THAP6, DSTN, TMUB1, VWA8, ART4, CPNE7, SLC40A1, CABIN1, SLFN5, TMEM86B, CTBP1, PRR13, BAZ2A, EDEM3, ACSS1, FAM222A, VPS13C, FXN, CEP55, PF4, SPI1, YPEL4,
LRRC25, ADD1, NFE2L2, HIVEP1, KEL, EFHD2, ALAS2, EP400, PYCR2, ICAM4, RAD54L, TRIM10, TUBB3, GRAP2, MSH5, TMEM190, SLC26A1, KISS1R, N4BP2, SPN

Experiment (factor, cell type, genome): TAL1 G1E MM9
